GO term: regulation of linear element maturation
Species: Candida albicans SC5314
Database: Gene Ontology annotations
Description: Any process that modulates the rate, frequency or extent of linear element maturation.
Identifier: GO:0062123
Parent terms: is a regulation of chromosome organization; is a regulation of linear element assembly
Regulates: regulates linear element maturation
Aspect: biological process
Evidence codes: IEA electronic annotation

Genes annotated directly (1):
- CDC28 (cyclin-dependent serine/threonine-protein kinase): acts upstream of or within, IEA
